# TP53 (tumor protein p53) (part 5 of 11)

Organism: Homo sapiens
Source: GTRD 20.06
Method: at least one ChIP-seq meta-cluster of the factor in the promoter, -1000 to +100 bp from the transcription start site

Bound genes, continued:
PLCB3, HSPB2, ENSG00000279358, EMBP1, ENSG00000259180, NCKAP5-AS2, ENSG00000273106, TNNC1, PRICKLE2-DT, ENSG00000250613, AL731577.2, WDR46, MEIKIN, ATP6V0D1, LOC124906209, TM6SF1, SIRAL2, RNA5SP531, AC118754.2, ENSG00000229365, TAP1, C16orf46-AS1, LGALS2, IGLV1-36, GJB4,
DIAPH2, SPMIP4, GDPD4, HMGB1P5, THEMIS2, ARSJ, TUBGCP3, RSPH6A, ENSG00000283253, ZHX3, ENSG00000230718, MIR6512, MIR665, DRC8, WWC2-AS2, ARGLU1, RPL32P13, AC090993.1, SPTB, AJUBA, FXYD6, DGKI, BTN3A2, LINC00896, MIR4727,
ENSG00000224565, SFMBT1, PSMC2, FAM167A, ENSG00000238290, ZBED11, C1orf216, IGHD4-11, BRMS1, CCDC121, LIN54, MIR6772, ENSG00000271399, H3C4, KLHL5, ABCA12, ENSG00000257924, C6orf58, OSBPL1A, CSPG5, ZNF652, ENSG00000279775, COX16, DEK, AMPD1,
ENSG00000259054, ENSG00000248660, ENSG00000280168, ENSG00000263709, TMEM175, DNAJB13, AL513211.1, DYSF, LYSMD2, SMPD1, ANKRD11-AS2, AL161757.3, HM13, TSPAN16, HORMAD2, TMEM263, BEAN1-AS1, ETFBKMT, ENSG00000276685, TMSB4X, FBXO24, AC008991.1, RN7SL263P, LINC00668, FUOM,
STX7, LOC101929488, AL117335.1, ENSG00000257052, AC025257.1, KCNA7, ENSG00000268790, STAU2-AS1, DANCR, AC013762.1, LYNX1, LOC105379388, CCR2, IQCF6, ENSG00000279354, COXFA4L2, LPA, ALDH18A1, AC011595.1, ZIM2-AS1, ENSG00000223864, ULK2, TMEM150C, AADAT, MIRLET7A2,
AC104777.2, CCM2, ENSG00000232273, GPR22, ILF3, RELL1, ENSG00000226419, ACTR6, AC079298.1, TTLL7, GXYLT1, ENSG00000275054, WDR27, ADNP, LAS1L, ENSG00000267590, GIMAP5, ENSG00000271483, RN7SKP179, H2BC26, BCL2L13, AC080038.2, SCARNA11, KRTAP10-6, MAGEB10,
PRMT1, MEIG1, SYT7, CLDN23, LTF, TMC4, ENSG00000225292, AC105219.3, IGHV3-57, ENSG00000278513, ZNF800, SCO2, PJA2, NACA4P, RN7SL718P, CERS3, CYP19A1, PPAN, ENSG00000181227, ENSG00000261295, SEPTIN11, AP000697.1, ZPR1, PRAF2, RRP1,
MAGED2, SHC4, P2RY12, AL358779.1, SLC35B3, TAF9, TMEM234, SHC2, UBTD1, PLXDC1, FHOD1, HDHD5, SPICE1, VWC2L, CXXC1, LINC02343, ZDHHC7, AC104123.1, RFK, ENSG00000233255, TFAP4, NCAN, RNU1-58P, LINC02774, AP006748.1,
NFKBIL1, RNU6-1305P, NPTX1, RNU6-461P, ENSG00000227543, ELFN2, AC007336.2, ZNF519, DOK4, FAM87A, MINDY1, ENSG00000267348, ENSG00000227671, MIR6745, USP12, ENSG00000235415, RN7SL748P, AC121338.2, FALEC, LINC02915, MIR648, HTRA2, PFKL, NDUFA3, ARSI,
C12orf76, MAPK10-AS1, SAP30, NPIPB2, ENSG00000253590, TMEM256P2, KIR3DL2, RSPO2, ENSG00000259060, LINC01426, TIAM1, AL109945.1, ENSG00000223768, IER3, DUSP6, GAL3ST4, C11orf58, PGAP6, GTF2H4, RPL34P5, MRFAP1L1, ZNF362, MIR596, ENSG00000250644, ACVR2B,
AC008063.2, JMY, DARS1, PTP4A1, EGR2, RAD51AP2, AL732292.2, CYBA, BOP1, RIMS3, CLTC, ZNF574, RFX3, STON1-GTF2A1L, ENSG00000262810, RNA5SP168, TH, FBXO34, ICAM5, RPS6KA6, LOC124902477, ENSG00000236318, PITPNM2, AC118755.1, FOXD3-AS1,
SNORD65, IQCE, KDM1B, TSNAX-DISC1, RUSF1-DT, AC011410.1, H4C9, RPS10P30, LINC01910, CLEC12B, ICE1, ENSG00000259078, BEAN1, TCERG1, ORC2, KIF1B, OLFML2A, NDUFA7, ENSG00000274344, AC018690.1, RNU6-633P, LINC00216, COL10A1, CLDN16, RHOF,
ENSG00000267691, RTBDN, TOR4A, MIR548H2, WDFY3-AS2, ENSG00000234789, IGHVIII-26-1, TAF1, CTNNA3, GH2, AL121672.3, ZSWIM8, AL592071.1, SLC35A1, AL392172.1, GAPVD1, ENSG00000236580, SLC12A7, PEMT, MST1L, SPINT1-AS1, IPPK, DDX11L5, MT-TK, MTF1,
CARD14, RPS28P5, OR51B8P, TDRP, AKNAD1, DMAC1, H4C2, SPRTN, PURA, TTC39C, AC015726.1, ATXN2-AS, MYO7B, POR, LUZP6, LINC01148, OR51B5, ENSG00000272524, UTP6, ENSG00000239783, DENND5B, ZFYVE26, KIF18A, ENSG00000269761, CACNA1C-IT2,
ENSG00000272663, LAMA5-AS1, ARHGEF4, KLHL28, CPEB4, ENSG00000259700, ENSG00000267001, NME1-NME2, AP005264.4, DEFB124, CIAO2B, CCNI2, RNF217, LOC101928107, RNU6-627P, AP000997.3, PLPPR3, AC011468.1, CRYBG3, MIR193B, TRAJ7, TSLIG1, GAL, MIR600HG, AL590666.1,
AP001469.1, PDGFC, FAM110C, MPPED1, ENSG00000253415, ENSG00000256968, KRT18P64, MTX1, PDLIM3, FSCN1, AC105137.2, LOC105374642, PABPC4-AS1, ENSG00000234721, OR51V1, ENSG00000272086, AC096649.1, AC011495.3, ENSG00000283010, ENSG00000270919, DYRK3, DGKD, FAM81A, RAB11B, ENSG00000257355,
CHAD, MOGAT1, ENSG00000256248, COL26A1, CATSPER2P2, BABAM1, ENSG00000215006, ENSG00000224235, LINC01920, ENSG00000236764, ENSG00000228285, C12orf75-AS1, MRS2, LOC124906346, GBP1, TBC1D8B, AC091820.2, ENSG00000230769, SLC25A48, KIAA0040, CELF6, SALL1, STX12, LINC02963, ENSG00000253421,
RNF181, LOC101927143, ENSG00000215878, RPS26P19, ENSG00000223475, C6, ENSG00000232696, SLC7A4, TAF4, GASK1B-AS1, LY6G5B, LINC02303, HARS2, PYGO1, NOLC1, C5orf63, ENSG00000283403, ARK2N, ZNF525, MTND5P19, IGLV3-32, PRDX6, SRRM2, GHSR, ENSG00000226912,
SNORD30, LOC101927661, MOAP1, HES7, TANC2, VAMP3, ENSG00000235205, FRMD5, ENSG00000116957, CDC34, AC002310.2, SPATA41, MINPP1, ENSG00000243276, PCOLCE-AS1, PDE4D, TINCR, INSL4, UXT, C6orf62, CHKB-DT, ENSG00000276412, FAM219B, Z97198.1, LOC124902825,
P4HB, ENSG00000217372, MIR450B, PIP4P1, DTNA, ZFP36, GPR17, ENSG00000273719, AC061975.7, ENSG00000280040, ENSG00000226864, C3orf86P, MIR6803, COQ8A, GARIN5A, FBN1-DT, KCTD6, TCP1, AC018607.1, TEX44, UBA3, DDX3Y, SPDYC, PHETA2, STX11,
LRBA, PCDHGB7, OSCP1, AC127540.1, TIGD5, ENSG00000282840, TATDN2, AC008440.3, RPF1, SPRR2D, NBPF1, DNALI1, PLEKHG2, ENSG00000259943, ENSG00000231547, ENSG00000240291, ENSG00000245768, SYT12, ANKRD60, LOC124900553, RPL35A, AC011525.1, ENSG00000279229, RAB30-DT, RN7SKP202,
SST, CSTBP1, LYPLA2, CLNK, ZUP1, ENSG00000260778, PPP1R3B-AS1, ABCG8, ENSG00000250049, ZNF891, SNAP23, KRT34, KIRREL3, TMPO-AS1, AL133370.1, ANKRD24, ENSG00000235848, HSDL2, FGD6, AL451048.1, ENSG00000280144, LOC105375168, AJ003147.1, CRK, SUSD2,
ENSG00000225642, TMEM272, WFS1, DHX30, DDOST, COL5A3, DDX39A, ENSG00000263017, ENSG00000259144, MTMR12, UAP1, STIM1-AS1, ITGB6, ENSG00000279660, RNU6-1226P, U2SURP-AS1, ENSG00000251593, ZNF33B, ZNF584, ETFDH, MRPS30, PACSIN2, CTTNBP2, BDH2, SH3TC2-DT,
DUSP11, ENSG00000267858, DDX6, LOC100419318, IQUB, DBP, ENSG00000253801, FBXO42, LINC02764, BTAF1, GSE1-AS1, MLLT11, SLC35H1, RNU1-1, RN7SL481P, OR10A5, TSPY24P, ACP2, NRP1, LOXL4, ENSG00000179460, ENSG00000167774, ENSG00000250962, EFCAB5, KCNE1,
LINC02168, RN7SKP187, REPS1, UBAC2, IL24, RPL10P6, ARL4A, ENSG00000237557, ABCA9-AS1, ACAD9, PIGB, MRPL20-AS1, DUT, MYO7A, ENSG00000249098, RTEL1-TNFRSF6B, ENSG00000221031, LOC124900407, PRPF39, ZMYND10, LOC124900344, ENSG00000261348, ERLEC1, HSPA13, CHM,
PRKD1, ALPK2-AS1, RABGEF1P1, YIPF7, LOC124906712, TRIT1, MAP7, ENSG00000279610, DCSTAMP, KIAA1191, ENSG00000270204, PPM1N, RNVU1-18, SH2D4B, SUV39H2, ZNF614, FAM86B3P, LINC02783, C16orf95-DT, GCC1, AC104984.2, ENSG00000224311, MMUT, PPA1, ENSG00000257097,
OR5AU1, EAPP, ENSG00000241499, AC112220.2, SNORD66, KMT5A, ITIH4, ENSG00000272645, CRYBA2, PAEPP1, RUNX1T1, AC005546.1, ELK1, ENSG00000243792, AC091564.2, AC005280.1, OR11G2, ZNF302, ENSG00000237021, CARMIL1, OTULIN, RIIAD1, RNU6-339P, RNU6-662P, CCDC63,
CLASP2, CSAG4, OTX2, KLK7, ENSG00000268267, CDH4-AS1, AC138512.1, POP4, C5AR2, ENSG00000226944, ZC3H7A, PSMD12, EN2, APOOL, ENSG00000225938, MIR4533, MIR4294, DEXI, IL27, TTLL6, C18orf54, SCAPER, MTHFD2L, ENSG00000220848, ZNF837,
ECHDC2, TMSB10, TNFRSF25, PALLD, ULBP1, MROH1, ENSG00000215351, ZBP1, AP005271.1, H2AZ2, AGPAT1, BNIP1, ENSG00000223650, CCN2, AL035541.1, LOC105372058, ENSG00000279691, MTND1P15, SLITRK3, ENSG00000263873, ENSG00000259288, GPS2, SOWAHA, AC013726.1, VTI1B,
MIR3187, TMEM74B, CALHM1, AL356311.1, SMG5, ABCG1, C6orf163, CGB7, NOTUM, ENSG00000269139, ENSG00000231150, CDK2AP2, NSRP1, ACTL10, RAB3IP-DT, TSEN34, DDX11L2, KIF22, ALDH1L1-AS2, KCTD12, WFDC3, ENSG00000278305, OR5AC1, FOS, HCCAT5,
SLC25A18P1, NAP1L4, SNORD115-2, FLII, TEX14, MSH6, RASSF1-AS1, SLC16A11, SLIT1, AC006115.1, ENSG00000265313, CXCL3, BMP2K, ENSG00000251508, ENSG00000225442, MAN2B1, ACTN1, BTBD8, ENSG00000260404, NDRG3, ENSG00000224764, CFAP57, ENSG00000220483, ENSG00000283251, SNORD101,
SFXN4, ART5, AC010809.3, GTSE1-DT, ENSG00000259581, EMC10, PLAGL2, TTC36, ANAPC13, TRIM55, GPR149, ENSG00000165121, KPNA6, ENSG00000227852, SDAD1P1, MVP, ENSG00000258538, ENSG00000215464, BEX2, AL445193.2, SLEAR, FBXW5, VPS29, TIGD1, ENSG00000279796,
ENSG00000230021, FBN3, ZP2, ENSG00000250115, CHURC1, OR2B4P, NSD1, ADGRE2, ZMYND15, MYL6, ENSG00000259322, VAMP4, RN7SKP190, LCMT2, ERI3, AC087612.1, ENSG00000249738, ENSG00000248161, AC002064.1, RPS15AP3, ASGR1, ISCA2, EYS, ENSG00000271855, CTNNA1,
LOC101060067, FBP2P1, RPS25P7, C18orf32, STK4-DT, FLNC-AS1, S100A11, SEC31A, ENSG00000250321, RN7SL65P, RNF135, CFAP410, ENSG00000205534, SNX3, IKZF2, MIR3659, POLB, ADAMTS9-AS2, ENSG00000260420, KLK9, LOC105375875, FKBPL, ATG4A, SERTAD3, ENSG00000241888,
MIR33A, RPL11, LINC02292, LINC01153, TLCD4, PABPC5, LMTK1, SIKE1, CPB1, NSD3, ENSG00000232783, SAP30L-AS1, USP34-DT, HIBADH, LINC00184, MIR3180-5, ENSG00000242147, KATNAL1, LINC01847, CFAP70, TRAPPC2B, SNAP29, ENSG00000255563, H2AC7, MIR1288,
RN7SL202P, ENSG00000231569, FHIP1A, CHST12, LINC02366, CDK5, LINC03236, NOL4L-AS1, LRRN3, ENSG00000253379, GNB1-DT, AP000763.4, PPP1R9A, AC104118.1, DCLK3, ENSG00000261215, ENSG00000272921, TIMM50, RPL27, ENSG00000180803, SAFB, LAMA4, RPL23AP11, PSME3IP1, ZNF385D,
NT5DC4, ILKAP, DBIL5P2, KCNAB2, COA8, TRMT112P5, MDM2, SDCCAG8, DNAJC28, ENSG00000269533, DIP2C-AS2, ITGB4, AGPAT3, TMPRSS3, ADAMTS15, ENSG00000276771, NAMPT-AS1, DNPH1, LRRC49, JPT2, PRR3, AC009088.3, ENTREP1, PRKAA2, CHKB,
DZIP3, RNU4-71P, FGF7, VPS37B, AC005540.1, AC104985.1, CDIPT, SNORD32A, ENSG00000249579, ENSG00000272994, AKIRIN1, ENSG00000253691, TMTC2, ENSG00000276805, RPS4Y1, TEX46, CROCCP2, ENSG00000255790, PAK6-AS1, ENSG00000232118, RPS20, ACADM, ENSG00000227666, HNRNPA1P6, KCNV1,
BTBD9-AS1, ST3GAL6, SEMA3A, SLC2A12, ENSG00000198106, LRFN3, RN7SKP23, RN7SKP225, ENSG00000226840, GTF2F1, RCBTB2, USH1C, FYCO1, ENSG00000230729, ABCF1, ENSG00000188223, PTMA, AC068768.1, JAK1, TUBGCP6, AANAT, DTD1, HMGCS2, IRAK1, OPCML,
ATP13A2, ZNF169, DHPS, CSNK1A1, OFD1, EFCAB3, SACS-AS1, CEP41, ENSG00000230068, CCAT2, ENSG00000251301, PPM1M, ENSG00000282199, KIF4A, LINC02461, SNTB2, CDHR5, COX6A1P7, ZNF667-AS1, ENSG00000259341, MIR7-2, DSG1, PBX1-AS1, OSCAR, HRH3,
RNU12, BBOX1, PANO1, NDUFS1, ENSG00000235090, ZSWIM9, ZNF620, AF131215.5, CXCL8, PSORS1C1, ZNF484, AC124067.1, RLBP1, ENSG00000279976, CES3, AC087518.1, RANBP10, AC010336.2, HOOK1, AC012508.1, RPL7P37, SCGB1D4, CCDC175, ENSG00000231236, AC005899.5,
GLRX, ROBO2, ENSG00000249149, ENSG00000226054, LRRC69, ENSG00000234102, PPP2R2D, SOX9-AS1, MED15, TMBIM6, SIAH3, TBC1D23, AC000120.1, MIR4285, RNF112, LINC02245, ENSG00000233720, RIN3, CFAP20DC-AS1, NHLRC1, ENSG00000236099, RFPL2, ITPKC, TTLL13, POMGNT2,
TMEM120A, ADGRF3, ENSG00000223813, LINC02432, PIPOX, TPT1, COPS9, CHD3, LOC124903420, XYLT1, HEATR3, TPCN2, BRD8, TMEM231, CCDC80, RPS6P1, ENSG00000235308, PERP, AL049539.1, LCK, PECR, PIAS4, GHET1, AC008627.1, AC100803.3,
AC131971.1, ENSG00000278572, ENSG00000228347, EPB41L2, RPSAP33, SPATA3-AS1, RIPOR1, ADGRA3, ENSG00000220908, ENSG00000234871, TTC28, MGAT1, ENSG00000260608, MIR567, PRSS8, C19orf53, ARHGAP12, ENSG00000261147, RPEP1, PDLIM2, ENSG00000236123, ZNF341, ENSG00000259068, FAXC, CDC25C,
KRTAP12-1, HIP1, PUM2, ALDH1A3-AS1, AC241644.3, FOXL2, LOC284798, ENSG00000275015, KRT36, ENSG00000233081, LOC124903031, ENSG00000279476, GPR6, RCN3, NEU3, MRPS26, CNPY2, LOC402229, PHF12, UMPS, DNASE1, CES1, NUP62CL, IGLV3-6, MIR7155,
UBXN7, ENSG00000205579, WDR89, TIGAR, PDCD1, HAND2, ILRUN, ENSG00000258531, SLX4, PFAS, SNORA50C, ETNK1-DT, RASSF1, GPR176-DT, ENSG00000244932, GATA3, ENSG00000186369, SNHG17, ZBTB18, NUP58, RIPK4, SLC25A44, ERFE, GBP2, NDUFB4P2,
ENSG00000278482, CELSR1, ENSG00000249669, CASP4, ATP5PO, LOC105374901, ENSG00000115239, GABARAP, SLC27A5, ELOCP22, ADRA2A, LINC02174, CREBRF, ENSG00000275559, ATP5MGP3, GAPDHS, EEF1A1P19, POU5F1P3, CEP104, ENSG00000237350, AC239800.2, DKK1, MIR4500HG, ENSG00000263307, USP48,
TMEM151A, MANBAL, RAB2A, MAGIX, ENSG00000280711, PNRC1, MIR3934, KIF5B, IGHV3-25, RNU6-346P, AC004477.2, TMPRSS11A, ENSG00000234509, ENSG00000271938, ENSG00000273137, LRG1, ENSG00000258605, GSTM2, LINC01697, PPP3CA, AC093249.2, ENSG00000230165, RNA5SP180, RASL11A, ENSG00000263648,
GPC6, RFX2, SLC66A3, ENSG00000253341, LINC02954, AC006450.1, CDC50B, IFNL4P1, PPT2, FANCI, TRNAU1AP, AC007126.1, ZNF423, RNU7-60P, SRPK1, MIR1-1HG, AC018761.3, RPL10, ITGA9, ZNF213-AS1, NDST1, FGD2, SHKBP1, AAMP, RNPC3,
ENSG00000269469, PRND, ENSG00000275871, CAMK2A, ABLIM1, CHTOP, ENSG00000279524, ENSG00000214369, ENSG00000278683, ENSG00000205596, AP005131.4, MPP4, AC011257.1, LINC02987, NUDT2, TSACC, ENSG00000233782, SNX25, ZNF577, MIR3188, EMC4, PTENP1-AS, CYTH4, GADD45G, ENSG00000224647,
DNHD1, MIP, PRKCZ-DT, AC005696.2, CDH4-AS2, KDM6A, SPAG7, MIR425, RNU6-409P, CCK, POP1, LOC124904634, USP27X-DT, AL583722.2, KIAA1671, ANO10, AC007406.5, ZNF446, RAB5A, ENSG00000247853, NPM1P48, LSM4, KATNBL1P5, NDUFAF7, NSUN3,
NCOA6, MAD2L1BP, EMP3, MAJIN, PHF13, AL121820.2, ENSG00000228055, LIMK2, AC092265.1, LOC105371062, RN7SL292P, ENSG00000232281, NMT1, ENSG00000245910, UBE2C, VPS26C, SPNS3, STOX1, ENSG00000203588, AL844908.2, RN7SL634P, UGDH, ENSG00000228161, AKAP13, C2-AS1,
ENSG00000257155, ANGPTL5, ENSG00000244153, INO80C, ENSG00000230690, ENSG00000267570, VIRMA-DT, IGLV3-16, DNAJC25, ZNF605, SIX4, ENSG00000269516, SMG1P5, TMEM245, TBX6, ENSG00000226819, NME8, ARCN1, RNU6-92P, CPSF3, AC093833.1, ENSG00000214288, NDFIP2, PROX2, RNU6-921P,
SYT2, ENSG00000269054, AC007780.1, AL139286.2, RPS20P25, ENSG00000231079, RPL13P14, IGHV3-32, SMPD2, RPL7A, LNX2, RGS22, ENSG00000281656, PYGB, MIF4GD, PSMB5, ENSG00000254215, AC105219.2, SLC12A1, ELAVL4-AS1, GRIA4, ENSG00000224407, HTR7P1, PSMC5, GPR39,
INTS12, DDX23, INTS11, ZNF81, ENSG00000225355, R3HDM2, HR, SNORA30, HLCS, ADD3-AS1, KAT7P1, PEAK3, PSME2P3, AC013731.1, IKZF1, DAND5, AL583810.3, HMOX1, DPYSL5, LGALS12, AL162171.3, GM2A, CSE1L, POLDIP3, CALD1,
RNU6ATAC2P, ENSG00000236519, MYOF, LRAT, TPST1, LDHBP1, ENSG00000253224, MCM3AP-AS1, AC051619.6, TOMM7, LAMTOR3, ETNK1, CBLB, VSIG10L, PPP2R5E, ENSG00000255254, MIR4456, ENSG00000232238, CBFA2T2, ENSG00000228118, CCT6B, MMP2, LINC03078, CENPI, HPS5,
EIF4G3, EIF2AK4, XAF1, PIK3R4, BSCL2, ENSG00000279412, CPT1A, WDCP, ENSG00000267185, SNORA84, PROK2, ENSG00000248926, KRT19P1, ANXA7, RPL18, PUDP, ENSG00000259489, CNGB1, SCN1A, UACA, AC051649.1, ENSG00000229559, EIF5A, ENSG00000220256, FAM230J,
MIR4531, GRAMD1C, MIR1322, DORIP1, LINC01498, DHCR7, ENSG00000272145, CCL26, FEZF1, MOB2, DNAH2, ANKRD44, DACH1, HSD3B1, ENSG00000255339, CFAP68, ENSG00000231397, ENSG00000279859, AC008735.2, ZNF704, ENSG00000237643, AL583722.1, FGR, LINC01204, DBNDD1,
LRP6, RPL35AP3, FRMD7, LINC01562, ENSG00000239405, AP005131.2, AL512604.3, NINJ2-AS1, SERPINB9, DCAF5, CLDN1, TGFBR1, ZNF581, SLC5A2, LINC00479, MIR6720, BCAR1, LINC01923, CRB2, MCEE, SLC17A3, COX6CP15, GSTO2, PMS2P4, ZNRF3-AS1,
LOC100421692, TFF2, B4GALT2, GNAQ, GPR55, CILP2, RNA5SP242, LOC101927793, FAIM2, ARTN, RBM12B-AS1, ATOH8, AL139021.1, ATP1B3, CTDNEP1, RPL3P4, TSPAN32, TSSC4, LINC02800, ENSG00000279767, ACD, ASAH2B, NDUFS8, MILR1, HMGB3P3,
AC123595.1, ZNF780A, ENSG00000253676, ENSG00000283396, CANX, HSF5, AUTS2, MS4A14, AL139327.2, RMND1, MAGEB2, DFFBP1, AC034198.2, ZNF692-DT, LY86, DCUN1D4, ENSG00000271278, AC121761.2, ENSG00000267383, FUZ, AC099676.1, RAB1A, ENSG00000227018, GDI2, AP3M2,
AC137834.2, GNAT2, MKNK1-AS1, PDGFA, AC091153.2, AP005432.2, CAMTA2, LOC100131553, AC067817.1, BRIX1, TKFC, MIR33B, RPS13P6, MINDY2, ENSG00000236540, AC068234.3, SCFD1, CCDC78, ANKS1A, MCAM, AC007879.2, TMEM25, LOC124900243, ENSG00000233270, AC093158.1,
IWS1, PRAMENP, GALNT1, APOO, TSSK4, EOGT, GRIA1, SNHG26, CWF19L2, ATP6V1G2-DDX39B, ENSG00000234877, LINC02593, AC009133.4, NOTCH3, NLGN2, ATL1, ANGPTL1, IGKV6D-41, SH3RF3, LINC01053, TPRKB, ZZEF1, USHBP1, BCAS4, PTPRH,
VN2R10P, ENSG00000259340, AL158817.1, SLC35D3, ANKRD39, TTBK2, ENSG00000230438, ENSG00000267519, BDKRB1, MAEA, NUCB1, ATP2C2-AS1, LOC124901355, NOP10, CENPP, AC016831.1, PSPH, RN7SL30P, ENSG00000279590, GNAI2, WNT2B, MTND1P9, MIR4279, ENSG00000257800, ENSG00000277013,
PSMD6, TREML2, ENSG00000280240, PRDM10, FCAMR, ASS1, ATP6V1FP2, SLMAP, AC015660.3, SURF4, AC018442.2, TRMT11, SGPL1, CLEC4D, PSMA5, AC023794.5, UBL3, RHOA, MIR3154, ENSG00000267335, ENSG00000214439, ZNF252P-AS1, CERT1, CFAP53, ENSG00000262099,
LRRC23, TEDC1, ENSG00000255427, NUDT7, RPS25P3, ENSG00000261242, ENSG00000231154, BCL2L15, LINC02614, SNHG1, SCUBE1, VN1R90P, DZIP1, DIPK2A, LY6E, MSTO1, PMF1-BGLAP, ENSG00000281205, LINC01728, LAPTM5, ZNF639, ENSG00000196741, AC007639.1, LOC102606466, UBALD1,
MPND, CAV1, FYTTD1, SESN1, REPIN1, ATG2B, AC090826.2, MUC7, HTR7, KIF3B, FZD5, AL590302.1, TRAV40, SH3BGR, TNRC6C, ENSG00000253120, GCNT7, CLN3, ENSG00000261691, VAT1, KLHDC8A, RNF145, HACD3, ESPNL, ENSG00000231684,
MIR3160-2, ENSG00000258404, ADIPOR2, GBA1, KIF16B, LOC124900310, TRDJ1, KIF7, MIR4471, CEP55, ENSG00000216519, ENSG00000259022, HOXD9, ENSG00000244086, LIMS2, MEST, ZNF200, OXSM, CALHM2, DAAM2-AS1, CINP, NBR1, SNORA74B, LOC100128770, CD300LG,
AC078776.1, ENSG00000250602, ENSG00000267583, LRRC28, STAB1, COX17, THAP4, NQO1-DT, LIPE, CORO6, H3C5P, ADAM17, BLVRA, ENSG00000262304, MIR93, ACSS3, HMOX2, MCM2, AC005229.4, RNU6-371P, USE1, TREX2, ENSG00000214559, BTG4, AOX1,
ENSG00000280265, AC025810.1, CNBD2, RPS14P1, RREB1, AC012181.2, SMARCA2, AL035045.1, LINC01431, ERP44, EXTL2, MUC4, ROBO2P1, AGPS-DT, ENSG00000257545, RNU6-1284P, LSM8, FBXW9, ENSG00000259864, SLC30A4, N4BP2L2, OR10W1, DYNLT3, ENSG00000242068, LINC02790,
RYR3-DT, PTPRG, ORMDL1, ENSG00000259372, ABTB3, CLSPN, ENSG00000243007, NDOR1, CCR5AS, AL034428.1, GOT1-DT, LOC105371083, EMC6, AMMECR1, ENSG00000233933, IL1R1, AC002511.2, ENSG00000226604, ENSG00000263604, ALG3, H3-5, DNLZ, LOC102723944, RNF19A, YAE1,
AL139288.1, ENSG00000223012, TSKS, SLC12A2-DT, GNAZ, POLR2B, TMEM205, MED18, RETSAT, NDUFV2-AS1, ENSG00000233118, RPL21P96, PRMT2IP, CDR2, PTPN4, AC022509.4, NR2F1, ENSG00000259843, DMWD, ENSG00000224908, B4GALT1-AS1, AL020994.3, AC017083.2, STXBP5L, UCK2,
C1orf54, SYPL1, NOVA1, IGHV3-66, AC137936.1, MIR1206, AL160271.2, PDE6C, SINHCAF, AC008011.2, ENSG00000279841, RAB26, HDDC2, PON1, LOC124900470, AL162151.1, ENSG00000232362, EIF2AP4, SLC7A6OS, HADH, ZNF440, AC127002.2, NFIA-AS1, MRGPRF, AC010445.1,
HDAC11-AS1, TRIM51JP, SHROOM1, ZBTB48, THSD7A, ENSG00000248996, GRN, PARD6G-AS1, INSYN2A, ATF7-AS1, AL121906.1, ELL3, AP003550.1, AC016405.1, LMO7, EPPIN, ENSG00000279069, MTCO3P47, PLBD1, PPIL6, AMHR2, PRUNE2, RCCD1, ENSG00000256982, LOC105378209,
EFNB3, ENSG00000230244, LINC01603, CD22, RNU2-63P, ALG11, ARL4C, TYW5, GJB3, DRC9, ENSG00000270317, ENSG00000279377, XNDC1N, AC005609.4, ENSG00000264589, ITGA5, MIR5698, DUSP9, MARCHF8, BPNT1, CIC, ENSG00000237938, GRAMD2A, ENSG00000237987, SLC9D1,
ENSG00000274922, ENSG00000224063, DOP1B, CDK15, SLC47A1P1, SOCS5P3, HMGCS1, DOCK2, INAFM2, AL162412.1, PSMB3, CYP7B1, AMZ1, MIR3678, POU4F1, ZBTB22, PTBP3, CPM, ENSG00000259753, TTPA, DNMT1, CHRNB1, ENSG00000266149, LARS2, ENSG00000248949,
NSMCE3, CTSF, FAM222A, MMP24OS, ENSG00000280991, COPS5, LOC107984851, ENSG00000239941, GPN3, AC087623.1, MAG, RNVU1-26, GPX8, CABP4, POLR2M, ARIH2OS, FPGS, PDCD6IP, SMAD3, LINC02982, PFKFB3, PKD1P6, ZBTB37, LINC01117, CCNA1,
LINC02893, EGF, FCRLB, MIR578, TNFRSF10C, TUBB4BP5, AC233280.1, IFI27L1, NDUFAF6, AP003306.2, ZNF747, TMEM263-DT, ENSG00000224087, AC114781.2, C2CD3, ZNF708, LOC124906380, ENSG00000212541, PAWR, ENSG00000229172, NPLOC4, LINC01028, LINC02590, KNL1, AC136188.1,
PAPOLG, AC053503.5, AC105046.1, RPL37, ENSG00000259750, PYHIN1, AC092675.2, ENSG00000258384, C2CD2, MFAP5, ENSG00000277968, LYZ, DEPDC1-AS1, CBLN3, MIR616, CHRM1, ASTL, USP45, ENSG00000236053, PGRMC1, PSMG2, ITGB8-AS1, AC096745.2, LOC100420879, ENSG00000277112,
KCTD8, AFM, AL161757.2, RAP2A, GATA2, RN7SL806P, ENSG00000253760, KCNH4, TTYH1, CNR1, TANC1, LOC100132977, WDR19, TOP3B, KCNQ1, ENSG00000280247, CYTOR, LINC00520, ZNF565, ENSG00000260057, METTL1, PSCA, ENSG00000254455, ENSG00000256035, ZSCAN32,
RNU6-146P, RN7SL219P, ENSG00000260441, DRC5, TXN2, ADAMTSL4-AS2, IGLV2-11, FCSK, RPS10, TRIM27, AL031848.1, AC084871.1, TPX2, AGGF1, ARHGAP28, GPR156, ZC3H11A, NSUN5P2, MTATP6P17, KLHDC3, CCNG2, LOC112268136, ENSG00000280890, C19orf85, UBE2E2-DT,
ENSG00000278986, KRTAP9-6, CFDP1, ANO6, AC067960.1, ENSG00000270252, MCF2, TOM1L2, FAF2, AL133230.1, AC100832.2, ENSG00000231584, AC091133.1, ZFHX2, SNAI3, P3H1, ZNF335, UBP1, DOK2, ENSG00000243583, RASL10B, DCBLD2, MT-TY, DYNLT2B, RAB3B,
ENSG00000268869, ZNF439, LOC124902572, NKD2, ENSG00000271526, TMEM40, RAB30, SPTSSB, IGLV1-51, LINC03017, ENSG00000271219, ENSG00000229358, RNU6-640P, MXD1, ZNF818P, SARAF, ENSG00000282381, POU6F2, CNIH1, LINC01574, PCDHB14, GLTC1, ENSG00000233028, CTCFL, ENSG00000256646,
LINC01387, LINC01298, ENSG00000243675, FKBP9P1, ENSG00000268997, ENSG00000259498, PPIE, ENSG00000224911, LOC100420800, PRSS48, CDK20, ENSG00000258010, HERC4, RAB11B-AS1, LINC02731, ENSG00000234356, RNU7-90P, ABI3, ENSG00000263212, PTGER4, AC069148.1, IL3, AL022328.3, ZNF414, PEX5,
GPR183, MIR4255, COMMD3, TMEM14B, LOC105376944, HOXA1, MTND4P3, PCOLCE, LINC01558, H3P42, DMD, SCX, ENSG00000203761, FAM229B, ENSG00000217041, RN7SKP9, STXBP5-AS1, ATXN1, ENSG00000237301, PAH, ENSG00000257664, FAM76A, ENSG00000237934, LINC03015, VN1R83P,
ENSG00000224312, Z98752.4, USP9X, RRM2B, ENSG00000259257, PIK3CD-AS2, HBG2, LOC283038, TAF1D, AL049780.2, ATP5MG, ZNF613, CTBP1, HLTF-AS1, ENSG00000228175, CASC8, OLR1, PAX8, NMT2, ZPLD2P, MAPKAPK3, LOC100288763, GDF9, LCMT1-AS1, CD99L2,
PSPC1, ZNF136, AC009271.1, GNAS, ENSG00000235266, AC103739.2, LINC00547, GCN1, ENSG00000112541, DDB1, NDUFA13, ENSG00000204422, RPS6KB2, ENSG00000261590, LINC00620, OBI1-AS1, RAP1GAP2-AS1, MTATP6P1, ENSG00000228974, AC099066.1, ENSG00000197912, SNHG3, LINC00489, AKAP8, ZNF324,
KRABD1, AC022596.2, MYH3, TRIM25, PRPSAP1, ENSG00000272647, LSMEM1, ENSG00000271361, AK5, PCSK9, KSR2, SLC43A2, MYCNUT, CRIPTO, AL357140.2, SLC25A43, GNG5, URAD, RPL32P32, CREM, CSAD, MPDZ, CFAP92, PPP3R1, RAPGEF4,
PKHD1, SNORD114-26, DOK1, NAA60, ZNF138, FBXO21, NHERF2, CCDC137, APOL3, RN7SL448P, CENPT, KANSL1, ENSG00000260455, AC005154.3, GGT7, ENSG00000271429, ENSG00000283219, ENSG00000227038, ENSG00000267385, SNORD117, ENSG00000256637, AL132712.1, LINC01711, PLEKHA8, SYNGAP1,
UBA5, GPLD1, SCG3, ENSG00000269403, CUEDC2, IK, FEM1A, AC090518.1, PLCL2, ENSG00000255730, RASSF2, ENSG00000227766, KIAA1958, B3GNT2, DNAJB14, PAOX, MKS1, RTL6, PPIAP26, MIR130AHG, ENSG00000224358, RNU6-832P, BPI, TMEM186, ZFYVE19,
VEPH1, TUBGCP2, CBLL1-AS1, RPS19P7, SIX3, LINC02205, AC008525.2, ENSG00000235586, LOC400622, DEAF1, ENSG00000282836, ENSG00000249028, ENSG00000255145, ENSG00000249773, ENSG00000254483, WDR38, LINC00939, ENSG00000218676, AC006299.1, MIR6823, ARFGAP1, AC079988.1, AKIRIN2, ANKRD36B, RNF185,
HMGB3P22, APCS, IGFBP5, ECI1-AS1, COX6CP7, AL358613.2, ENSG00000228801, SYNJ2, CARD19, CCDC74A, AL139035.1, SNORD58A, N4BP2L1, JUND, ENSG00000213159, CLEC1A, ARHGEF19, MDK, SLC31A1, ENSG00000256448, PPP6R1, NMD3, ENSG00000267486, PSMA4, PCSK7,
ENSG00000203546, SMLR1, ENSG00000220583, ZNHIT3, LORICRIN, B3GALNT1, LRWD1, RNU7-140P, MIR6807, EFNA3, CA13, MIR4281, AC092802.2, ENSG00000280987, AL031663.3, FER1L4, FLT3, MSH5, RAD52, SPR, ENSG00000168852, FAM86GP, GRPEL1, GHRLOS, SRSF3,
PPP1R3B, AC111170.2, ENSG00000279983, SLC2AXP1, ENSG00000235102, TSC22D1-AS1, DYRK4, COL6A2, SLC16A13, ENSG00000250016, BAIAP2L1, PHF20L1, EMSY-DT, ENSG00000231441, TMEM237, ENSG00000250264, LOC100421259, SLC6A11, ENSG00000234928, ENSG00000279036, C22orf23, MIR8485, COMMD6, TRAJ60, RNU6-315P,
ZNF219, ATP5ME, ENSG00000233703, APBA2, THRAP3P1, LOC101929408, H4C8, ENSG00000254088, AC006581.1, ODAD2, CEBPE, ENSG00000254789, HMGB1, MRPS18A, SLC48A1, SFXN3, ENSG00000225136, C9orf163, FAM218A, BRI3, ANKRD33BP1, RNU6-858P, PRR5-ARHGAP8, WASF3, LOC105379109,
MIR4536-2, RNU6-919P, ST3GAL3-AS1, MAPK9, ENSG00000244361, MIR194-2HG, ENSG00000233639, SYNRG, EMID1, ENSG00000234614, ENSG00000227300, ENSG00000251405, MIR2117HG, ENSG00000229036, ELK1P1, RABL3, GPR75, TUBAP14, WDR33, KLC2, ABCD1, ALKBH3, ZNF69, MTOR-AS1, RPS4X,
DHCR24, SKAP1, TNFRSF21, AC015878.2, AL133243.1, AC073283.2, FMNL1, TRIM11, MIR4697HG, AC092620.1, DSTYK, NOX5, FOXO4, DNAH6, DGCR6L, TEKT1, AP000146.1, FAM99B, CBLIF, KCNJ18, ZNF529, ZNF688, ENSG00000232065, C2orf72, ERGIC3,
RN7SL361P, CPA5, APRG1, MIR134, MIR302C, PLAA, RAB10, AC106820.4, SV2B, SPAG9, AC083806.2, ENSG00000214425, TRIM23, AL133445.2, DICER1, RN7SL96P, APP, FOXD2-AS1, ENSG00000258511, PILRB, ZNF221, ENSG00000278180, Metazoa_SRP, LYRM9, ARHGEF9,
LOC105377603, TAB3, TEX19, ACP1, ENSG00000187695, ENSG00000254553, RMI2, VWA8, TFEC, MARK1, EPM2A-DT, PRR27, ESAM, C22orf15, VAPA, PHACTR2, ENSG00000271198, ZBTB25, ZNF469, ENSG00000215117, HES4, LRRC46, AC004263.1, AC006058.3, TMSB15B,
PCDHGB9P, RPP21, KDM4D, AC017048.3, ARL8A, ENSG00000267162, ZNF233, RNU4-24P, DSCAML1, ENSG00000257221, CDR2L, LINC01821, LYPLA1, NACA2, STATH, ATPSCKMT, EARS2, IGLC6, CTXND1, LOC124900339, NCBP2L, FOXK1, LPIN3, LOC107985049, RN7SKP297,
PRO1804, AC006026.3, PYCR2, MAB21L2, TMEM106B, LRP5L, ENSG00000224671, ENSG00000277142, JTB, LINC01444, OR1R1, ABCB5, SETD1B, AC234917.1, AP002856.3, AC003965.2, FKBP1A, THAP11, ENSG00000279275, ICE2, CHST15, GSG1L2, PSORS1C2, FAM120C, ZNF624,
ENSG00000214646, ZNF561-AS1, R3HDM1, ENSG00000234706, LINC01275, ENSG00000242097, AC106028.4, PHOSPHO1, SUSD6, FILIP1L, ENSG00000255968, ZNF496, TRDV1, RGS9BP, ENSG00000240216, LINC03008, EEPD1, KDM7A-DT, ENSG00000188985, TMUB2, TRAF3IP2-AS1, AL121612.1, COA1, ENSG00000270347, ENSG00000235420,
BRDT, ENSG00000231196, TYMS, LRRC3, NBPF25P, BTNL8, C9orf72, ENSG00000259236, AL606534.2, AC087289.4, IRAG2, LINC03034, TCF7L1, KRT19P2, SMC6, LINC01435, MRAS, LOC124904631, ELFN1-AS1, PANK4, STXBP5, ZNF225, LOC107985532, LOC124902847, RNA5SP139,
LOC124904710, SLC2A4RG, OOEP, RNU6-817P, RPL5P16, NYNRIN, ENSG00000270354, AL445493.2, RAB3GAP1, LOC101927513, LOC105379311, NPFF, ART3, RPL37P7, ATP1A3, H3C12, AL050344.1, EDA, CCDC18, RBM43, SHE, TRAJ44, CHAT, DNM1, GON4L,
PBDC1, ENSG00000235159, AC009630.2, LINC01635, DMKN, EPS15-AS1, AC010205.1, AC064836.3, TRIM39, AC245519.2, DCP2, INTS9, ENSG00000271029, ENSG00000270218, ENSG00000226465, MYH10, AP001781.1, OARD1, FARSA-AS1, ENSG00000250299, ENTPD2, ENSG00000225850, HNRNPA1, MGC12916, AC096677.2,
TMEM106A, MARVELD1, C1RL-AS1, ENSG00000254902, UNG, LOC100419894, LINC02273, SERTAD3-AS1, ENSG00000198948, H2BC14, SARDH, ELP1, AC092811.1, SPIRE2, KTI12, UQCC3, ENSG00000279016, RPL34P35, GJB1, CCNYL1, LINC02470, CCDC126, HUWE1, SLC35G6, LOC105369329
